LINC02743
Homo sapiens, Enrichr library lncHUB lncRNA Co-Expression

Set type: genes whose expression correlates most with the named gene across public RNA-seq samples
Resource: https://amp.pharm.mssm.edu/lnchub/

Genes (100):
- TUBB2B (tubulin beta 2B class IIb)
- PURG (purine rich element binding protein G)
- PCDHGA12 (protocadherin gamma subfamily A, 12)
- PPP2R2B (protein phosphatase 2 regulatory subunit Bbeta)
- PCDHGC4 (protocadherin gamma subfamily C, 4)
- ZNF853 (zinc finger protein 853)
- GPM6A (glycoprotein M6A)
- TRIM9 (tripartite motif containing 9)
- IQCJ-SCHIP1 (IQCJ-SCHIP1 readthrough)
- SCRG1 (stimulator of chondrogenesis 1)
- C2orf80 (chromosome 2 open reading frame 80)
- FOXG1 (forkhead box G1)
- SNTG1 (syntrophin gamma 1)
- PCDHGA10 (protocadherin gamma subfamily A, 10)
- SLC1A3 (solute carrier family 1 member 3)
- NIM1K (NIM1 serine/threonine protein kinase)
- LRRC4B (leucine rich repeat containing 4B)
- PTN (pleiotrophin)
- SYT11 (synaptotagmin 11)
- PCDHGA2 (protocadherin gamma subfamily A, 2)
- FAM181B (family with sequence similarity 181 member B)
- ATP1B2 (ATPase Na+/K+ transporting subunit beta 2)
- CACNG7 (calcium voltage-gated channel auxiliary subunit gamma 7)
- RASSF2 (Ras association domain family member 2)
- CTNND2 (catenin delta 2)
- DNAJC18 (DnaJ heat shock protein family (Hsp40) member C18)
- HEPACAM (hepatic and glial cell adhesion molecule)
- CSPG5 (chondroitin sulfate proteoglycan 5)
- GDF1 (growth differentiation factor 1)
- CADM4 (cell adhesion molecule 4)
- DPF1 (double PHD fingers 1)
- MLC1 (modulator of VRAC current 1)
- CLIP2 (CAP-Gly domain containing linker protein 2)
- PCDHGB6 (protocadherin gamma subfamily B, 6)
- NLGN3 (neuroligin 3)
- PCDHGA5 (protocadherin gamma subfamily A, 5)
- RND2 (Rho family GTPase 2)
- NOVA1 (NOVA alternative splicing regulator 1)
- MAGED4B (MAGE family member D4B)
- SLC35F1 (solute carrier family 35 member F1)
- FYN (FYN proto-oncogene, Src family tyrosine kinase)
- QKI (QKI, KH domain containing RNA binding)
- BAALC (BAALC binder of MAP3K1 and KLF4)
- PCDHGC5 (protocadherin gamma subfamily C, 5)
- MIR9-1HG (MIR9-1 host gene)
- MAGED4 (MAGE family member D4)
- DENND2A (DENN domain containing 2A)
- METRN (meteorin, glial cell differentiation regulator)
- WSCD1 (WSC domain sialate O sulfotransferase 1)
- FAM131B (family with sequence similarity 131 member B)
- ILDR2 (immunoglobulin like domain containing receptor 2)
- TSC22D4 (TSC22 domain family member 4)
- PCDHGA6 (protocadherin gamma subfamily A, 6)
- OLIG1 (oligodendrocyte transcription factor 1)
- PCDHGA8 (protocadherin gamma subfamily A, 8)
- PCDHGA4 (protocadherin gamma subfamily A, 4)
- PCDHGC3 (protocadherin gamma subfamily C, 3)
- PCDHGA9 (protocadherin gamma subfamily A, 9)
- TTYH1 (tweety family member 1)
- DCLK2 (doublecortin like kinase 2)
- RGMA (repulsive guidance molecule BMP co-receptor a)
- GPM6B (glycoprotein M6B)
- PCDHGB2 (protocadherin gamma subfamily B, 2)
- B3GAT1 (beta-1,3-glucuronyltransferase 1)
- PCDHGB5 (protocadherin gamma subfamily B, 5)
- GAP43 (growth associated protein 43)
- MT3 (metallothionein 3)
- VXN (vexin)
- JAM2 (junctional adhesion molecule 2)
- ATAT1 (alpha tubulin acetyltransferase 1)
- SCHIP1 (schwannomin interacting protein 1)
- FEZ1 (fasciculation and elongation protein zeta 1)
- PCDHGA11 (protocadherin gamma subfamily A, 11)
- PCDHGB3 (protocadherin gamma subfamily B, 3)
- INKA2 (inka box actin regulator 2)
- CERS1 (ceramide synthase 1)
- KCNIP1 (potassium voltage-gated channel interacting protein 1)
- POU3F2 (POU class 3 homeobox 2)
- PCDHGA7 (protocadherin gamma subfamily A, 7)
- PSRC1 (proline and serine rich coiled-coil 1)
- RFX4 (regulatory factor X4)
- DBI (diazepam binding inhibitor, acyl-CoA binding protein)
- PCDHGA3 (protocadherin gamma subfamily A, 3)
- SRI (sorcin)
- APBA2 (amyloid beta precursor protein binding family A member 2)
- TUBA1A (tubulin alpha 1a)
- PCDHGB4 (protocadherin gamma subfamily B, 4)
- GPR37L1 (G protein-coupled receptor 37 like 1)
- SEPTIN7 (septin 7)
- GFAP (glial fibrillary acidic protein)
- TUBB2A (tubulin beta 2A class IIa)
- PCDHGB7 (protocadherin gamma subfamily B, 7)
- PCDHGA1 (protocadherin gamma subfamily A, 1)
- PTPRZ1 (protein tyrosine phosphatase receptor type Z1)
- DBX2 (developing brain homeobox 2)
- ASTN1 (astrotactin 1)
- HEPN1 (hepatocellular carcinoma, down-regulated 1)
- PCDHGB1 (protocadherin gamma subfamily B, 1)
- SCD5 (stearoyl-CoA desaturase 5)
- SHISA4 (shisa family member 4)
